GO0045578 negative regulation of b cell differentiation
Mus musculus, miEAA, miRWalk GO mature

microRNAs (6):
mmu-miR-7b-5p, mmu-miR-181a-5p, mmu-miR-206-3p, mmu-miR-9-5p, mmu-miR-362-5p, mmu-miR-340-5p
